# protein O-linked glycosylation via galactose

Organism: Canis lupus familiaris
Source: Gene Ontology annotations
Aspect: biological process
Evidence codes: IEA electronic annotation

A glycoprotein biosynthetic process starting with the covalent linkage of galactose via a beta-glycosidic bond to the oxygen atom of the hydroxyl group of a hydroxyproline, a hydroxylysine, a serine or a threonine in a protein, which can be further elongated with the sequential addition of sugar units resulting in the formation of a protein O-linked glycan. Hydroxylysine modification occurs in the endoplasmic reticulum and is predominantly found in collagen. Hydroxyproline modification occurs in the Golgi and is found only in plant proteins.

Genes annotated directly (1):
- COLGALT1 (collagen beta(1-O)galactosyltransferase 1): involved in, IEA

Identifier: GO:0180062
Parent terms: is a protein O-linked glycosylation
